Organism: Mus musculus
Source: Alliance of Genome Resources disease annotations
Evidence codes: IEA electronic annotation; TAS traceable author statement

Associated genes (26):
- Hspd1 (heat shock protein 1 (chaperonin)): marker via orthology, IEA based on HSPD1 (Hsa)
- Apob (apolipoprotein B): implicated via orthology, IEA based on APOB (Hsa)
- Ppp3cb (protein phosphatase 3, catalytic subunit, beta isoform): implicated via orthology, IEA based on PPP3CB (Hsa)
- Ogt (O-linked N-acetylglucosamine (GlcNAc) transferase (UDP-N-acetylglucosamine:polypeptide-N-acetylglucosaminyl transferase)): marker via orthology, IEA based on OGT (Hsa)
- Nppc (natriuretic peptide type C): marker via orthology, IEA based on Nppc (Rno)
- Cd40lg (CD40 ligand): implicated via orthology, IEA based on Cd40lg (Rno)
- Bambi (BMP and activin membrane-bound inhibitor): marker via orthology, IEA based on BAMBI (Hsa)
- Egr1 (early growth response 1): marker via orthology, IEA based on EGR1 (Hsa)
- Meis2 (Meis homeobox 2): marker via orthology, IEA based on MEIS2 (Hsa)
- Vdr (vitamin D (1,25-dihydroxyvitamin D3) receptor): implicated via orthology, IEA based on VDR (Hsa)
- Eln (elastin): implicated via orthology, IEA based on ELN (Hsa)
- Jarid2 (jumonji and AT-rich interaction domain containing 2): marker via orthology, IEA based on JARID2 (Hsa)
- Sp7 (Sp7 transcription factor 7): marker via orthology, IEA based on SP7 (Hsa)
- Vwf (Von Willebrand factor): marker via orthology, IEA based on VWF (Hsa)
- Mmp1a (matrix metallopeptidase 1a (interstitial collagenase)): implicated via orthology, IEA based on MMP1 (Hsa)
- Tnf (tumor necrosis factor): implicated, TAS (Tnf<tm2Gkl>) PMID:29618659
- Mmp1b (matrix metallopeptidase 1b (interstitial collagenase)): implicated via orthology, IEA based on MMP1 (Hsa)
- Eno3 (enolase 3, beta muscle): marker via orthology, IEA based on Eno3 (Rno)
- Tnfrsf11b (tumor necrosis factor receptor superfamily, member 11b (osteoprotegerin)): marker via orthology, IEA based on TNFRSF11B (Hsa)
- Lgals3 (lectin, galactose binding, soluble 3): marker via orthology, IEA based on LGALS3 (Hsa)
- Mir210 (microRNA 210): marker via orthology, IEA based on MIR210 (Hsa)
- Esr2 (estrogen receptor 2 (beta)): marker via orthology, IEA based on ESR2 (Hsa)
- Nfatc1 (nuclear factor of activated T cells, cytoplasmic, calcineurin dependent 1): marker via orthology, IEA based on NFATC1 (Hsa)
- Adrb1 (adrenergic receptor, beta 1): marker via orthology, IEA based on ADRB1 (Hsa)
- Pth (parathyroid hormone): marker via orthology, IEA based on Pth (Rno)
- Ptpn1 (protein tyrosine phosphatase, non-receptor type 1): marker via orthology, IEA based on PTPN1 (Hsa)

Further genes annotated to more specific terms (168):
Acad9, Ace, Ace2, Acta1, Actb, Actc1, Acte1, Actg1, Actl7a, Actl7b, Actl9, Actrt1, Actrt2, Actrt3, Adgrl4, Adm, Agt, Ahr, Alpk3, Ankrd1, b2b370Clo, Baz1b, BC051665, Bcl2, Becn1,
Bud23, Cacna1c, Cacnb2, Calm3, Capn2, Casp3, Casq2, Cav1, Cav3, Cd36, Clip2, Cma1, Coa5, Coa6, Corin, Cox15, Cox6b1, Cox6b2, Cs, Csl, Csrp3, Ctf1, Cts3, Cts8, Ctsj,
Ctsl, Ctsm, Cyp1a1, Cyp1b1, Cyp2e1, Cyp4f15, Cyp4f16, Cyp4f37, Dlg4, Dnajc30, Dnmt1, Dsp, Edn1, Eif4h, Elac2, Enpp1, Ephx2, Erbb2, Fads2, Fhl1, Fhod3, Fkbp6, Flnc, Fnip1, Fzd3,
Fzd9, Gtf2i, Gtf2ird1, Gtpbp3, Hmox1, Hras, Htr2b, Icam1, Igf1, Igf1r, Ighe, Il6, Jph2, Klhl24, Klhl41, Kras, Lamp2, Lat2, Limk1, Limk2, Lox, Lztr1, Map1lc3a, Map3k7, Mir451a,
Mmp2, Mmp9, Mtpn, Mybpc3, Myh1, Myh13, Myh15, Myh2, Myh3, Myh4, Myh6, Myh7, Myh7b, Myh8, Myl10, Myl2, Myl3, Myl7, Myl9, Mylpf, Myo6, Myoz2, Mypn, Ncf1, Ndufa7,
Ndufs2, Nexn, Nmnat2, Nop2, Notch1, Nppa, Nppb, Nras, Nsun5, Orai1, Orai2, Orai3, Pepd, Pkd1, Pln, Prkag2, Ptpn11, Rcc1l, Retn, Rfc2, Rfc5, Sco1, Sco2, Sdhd, Slc25a31,
Slc25a4, Slc25a5, Src, Stim1, Stim2, Tcap, Timp2, Tnnc1, Tnni3, Tnnt2, Tpm1, Trim63, Trmt5, Ttn, Ucn, Vcl, Wdr1, Xirp1

Disease: aortic valve stenosis
An aortic valve disease that is characterized by narrowing of the heart's aortic valve opening.
Identifier: DOID:1712
Synonyms: aortic stenoses; aortic stenosis; aortic valve stenoses; AS; rheumatic aortic stenosis; rheumatic aortic valve stenosis
Parent terms: is a aortic valve disease; is a Ventricular Outflow Obstruction
Child terms with annotated genes: supravalvular aortic stenosis (25); subvalvular aortic stenosis (143); Calcification of Aortic Valve (3)
